# abnormal mitotic cell cycle regulation during cellular response to hydroxyurea

Organism: Schizosaccharomyces pombe
Source: PomBase single-locus phenotype annotations

A cellular response phenotype observed in the vegetative growth phase of the life cycle in which the regulation of the mitotic cell cycle in response to hydroxyurea is abnormal. Normally, cell cycle progression is slowed or arrested transiently following exposure to hydroxyurea. The most common abnormality is for the cell cycle to progress as in the absence of hydroxyurea.

Genes whose perturbation gives this phenotype (15):
- rad4 (BRCT domain protein Rad4): cut5-T401 (amino_acid_mutation, Not assayed or wild type, cell growth assay) PMID:7957098; rad4-11C (unknown, Not assayed or wild type, microscopy) PMID:1563349
- cdc2 (cyclin-dependent protein kinase Cdk1/Cdc2): cdc2+ (wild_type, Overexpression, microscopy) PMID:7774573; cdc2-3w (amino_acid_mutation, Not assayed or wild type, cell growth assay) PMID:1563349; cdc2-DL50 (partial_nucleotide_deletion, Not assayed or wild type, microscopy) PMID:7774573
- cds1 (replication checkpoint kinase cds1): cds1delta (deletion, microscopy) PMID:15347659; cds1delta (deletion, Flow cytometry data) PMID:18180284
- rqh1 (RecQ type DNA helicase Rqh1): rqh1-G804D (amino_acid_mutation, Not assayed or wild type, Flow cytometry data) PMID:32541066
- rad1 (checkpoint clamp complex protein Rad1): rad1-1 (unknown, Not assayed or wild type, microscopy) PMID:1563349; rad1delta (deletion, microscopy) PMID:9870697
- mrc1 (claspin): mrc1delta (deletion, microscopy) PMID:11715016; mrc1-3SA (amino_acid_mutation, Not assayed or wild type, microscopy) PMID:14585996
- rad3 (ATR checkpoint kinase Rad3): rad3-D2249E (amino_acid_mutation, Not assayed or wild type, microscopy) PMID:8978690; rad3delta (deletion, Flow cytometry data) PMID:18180284; rad3delta (deletion, microscopy) PMID:19750219; 4 more
- cdc10 (DNA-binding transcription factor, MBF transcription factor complex subunit Cdc10): cdc10-2E (amino_acid_mutation, Not assayed or wild type, microscopy) PMID:19750219
- hus1 (checkpoint clamp complex protein Hus1): hus1-14 (unknown, Not assayed or wild type, cell growth assay) PMID:1427071
- pol1 (DNA-directed DNA polymerase alpha catalytic subunit POL1): pol1delta (deletion, Flow cytometry data) PMID:8537450
- cdc25 (protein tyrosine phosphatase Cdc25): cdc25+ (wild_type, Overexpression, microscopy) PMID:9832516; cdc25-22 (amino_acid_mutation, Not assayed or wild type, microscopy) PMID:1549179
- crb2 (DNA repair protein): crb2-1 (nucleotide_mutation, Not assayed or wild type, microscopy) PMID:9928931; crb2delta (deletion, microscopy) PMID:9928931
- abp2 (ARS-binding protein Abp2): abp2delta (deletion, microscopy) PMID:9488484
- hsk1 (Dbf4(Dfp1)-dependent protein kinase Hsk1): hsk1-89 (amino_acid_mutation, Not assayed or wild type, Enzyme assay data) PMID:11359920
- rad9 (checkpoint clamp complex protein Rad9): rad9delta (deletion, microscopy) PMID:11058134; rad9-S4 (amino_acid_mutation, Not assayed or wild type, microscopy) PMID:11058134; rad9-S5 (amino_acid_mutation, Not assayed or wild type, microscopy) PMID:11058134

Further genes annotated to more specific terms (5):
- aph1 (bis(5'-nucleosidyl)-tetraphosphatase)
- hem13 (coproporphyrinogen III oxidase)
- pcf1 (histone H3-H4 chaperone, CAF assembly factor (CAF-1) complex subunit A Pcf1)
- rgf1 (RhoGEF family guanine nucleotide exchange factor Rgf1)
- tor1 (TORC2 serine/threonine protein kinase Tor1)

Identifier: FYPO:0001933
Synonyms: abnormal cell cycle regulation during cellular response to hydroxyurea; abnormal cell cycle regulation during cellular response to hydroxyurea during mitotic cell cycle; abnormal mitotic cell cycle delay following hydroxyurea exposure; abnormal mitotic cell cycle regulation during cellular response to HU; abnormal mitotic cell cycle regulation during cellular response to hydroxyurea during vegetative growth; abnormal mitotic cell cycle regulation in response to hydroxyurea
Parent terms: is a abnormal regulation of mitotic cell cycle; is a abnormal cellular response to hydroxyurea
Child terms with annotated genes: decreased duration of S-phase DNA damage checkpoint during cellular response to hydroxyurea (4); delayed onset of mitotic cell cycle arrest during cellular response to hydroxyurea (1); abnormal re-entry into mitotic cell cycle after arrest in response to hydroxyurea (3); abnormal cell cycle arrest at mitotic G2/M phase transition during cellular response to hydroxyurea (1)
